TGF Beta Signaling Pathway
Mus musculus, miEAA, miRPathDB WikiPathways mature

microRNAs (21):
mmu-miR-24-2-5p mmu-miR-106b-5p mmu-miR-599 mmu-miR-140-3p mmu-miR-146b-5p mmu-miR-125a-5p mmu-miR-27b-3p mmu-miR-666-5p mmu-miR-20a-5p mmu-miR-146a-5p mmu-miR-1970 mmu-miR-23b-3p mmu-miR-23b-5p mmu-miR-29b-2-5p mmu-miR-497b mmu-miR-23a-3p mmu-miR-27a-3p mmu-miR-203-5p mmu-miR-877-3p mmu-miR-125b-5p mmu-miR-200c-3p
